Organism: Homo sapiens
Source: Enrichr library DepMap WG CRISPR Screens Broad CellLines 2019
Set type: genes whose CRISPR knockout reduces the fitness of a cancer cell line
Resource: https://depmap.org/

Genes (346):
AAK1, ACACA, ACD, ACLY, ADAR, ADAT3, ADPRS, ADSS2, AGBL4, ALDH18A1, AMD1, ANKH, AP1G2, APC, AREL1, ARF1, ARF6, ARHGEF5, ARID3A, ARMC5, ASB6, ASNS, ATIC, ATP5MG, ATP5PB,
ATP5PF, AZIN1, BIRC6, BOLA2, BORCS8, BRAT1, BRD2, BRD8, BTF3, C17orf58, C18orf32, C19orf25, C1orf74, CALM1, CASC3, CBLN1, CCDC106, CCDC12, CCDC144NL, CCDC30, CCDC51, CCDC78, CCNB1IP1, CCP110, CDIN1,
CDYL, CENPF, CEP68, CHKA, CHLSN, CHTOP, CIP2A, CIT, CKS1B, CLPP, CLTB, COA6, COG7, COIL, COX10, COX11, COX19, COX4I1, CS, CTU1, CYFIP1, DARS2, DDX28, DERL2, DIAPH3,
DLD, DLG5, DLST, DMXL1, DNAJA1, DNAJB12, DNAJC19, DPM1, DPPA2, DPPA3, DSCC1, DTD2, ECT2L, EIPR1, ELOF1, EMC2, EPC2, EXOC2, EXTL1, FABP7, FAM219A, FANCM, FBXL13, FGFR1OP2, FH,
FIS1, FLII, FLOT1, FOXL2, FPGS, GABPB1, GART, GLRX3, GNAQ, GNB1, GNB2, GNG5, GNPNAT1, GOLGA6L6, GOLGA8M, GOLGA8N, GPHRA, GPR179, GRHL2, GSTM4, GTF2H2, GTPBP8, H2AC18, H2AC7, H2BC10,
H2BC12, H2BC15, H2BC21, H2BC5, HAUS2, HNRNPA1L2, HNRNPCL1, HPCA, IFNLR1, IFT80, IGSF3, ILK, INTS12, IPPK, ITGAV, ITGB5, JHY, KCNA10, KCTD10, KIF20A, KIFBP, KLF7, KMT5A, KPNA6, KRT6A,
KRTAP17-1, KRTAP9-4, KRTCAP2, LEMD2, LIMS1, LIPT1, LLPH, LMAN2, LPAR2, LRRC57, LRWD1, LTB4R, LTB4R2, LTBP3, LYZL4, MAD2L1BP, MAML1, MAPK15, MAPKAP1, MARCHF5, MAST3, MDC1, MICOS13, MINDY2, MLX,
MPI, MRM2, MRM3, MRPL23, MRPL24, MRPL30, MRPL44, MRPL46, MRPL48, MRPL51, MRPS2, MRPS28, MTERF4, MTHFD1, MTRNR2L1, MZF1, NAA40, NAGLU, NAMPT, NANS, NARS2, NCOA4, NDUFA5, NDUFB3, NDUFB5,
NDUFB7, NDUFS1, NFATC2IP, NGRN, NISCH, NKX2-5, NLRP13, NPIPA5, NSMCE4A, NSUN4, NUFIP1, NUP58, OPA1, OR2A1, OR4M2, OR4N2, OR4N4, OST4, OXSM, PAICS, PALB2, PCNP, PDCL, PDCL3, PEX1,
PFAS, PFDN4, PGM5, PGPEP1, PIGO, PNRC2, POC1A, POLE3, POLE4, POLG, POLQ, POTEI, PPCDC, PRAMEF17, PRAMEF5, PRKCSH, PRPF39, PRR7, PSAT1, PSME2, PTCD1, PXN, RAB10, RAB4A, RBM18,
RFFL, RFK, RHOA, RMI2, RNASEH2A, RNASEH2B, RPIA, RPUSD4, RREB1, SEC23B, SERF2, SET, SHMT2, SLC25A1, SLC35G6, SLC39A10, SLC4A5, SLC6A6, SMARCA5, SMUG1, SNAP29, SOCS3, SOX10, SOX15, SPACA7,
SPICE1, SPOCD1, SRD5A3, ST20, STN1, STRA13, STX4, STXBP3, SUOX, SYNPO2L, TAF3, TBP, TEAD3, TEFM, TESK1, TFB1M, TIGD1, TLCD1, TM2D1, TM2D2, TM9SF2, TMED10, TMEM208, TMEM242, TMEM64,
TMEM82, TMEM97, TOX4, TPH2, TPK1, TPTE, TRIM49C, TRIP6, TRMT10C, TRMT61A, TRNP1, TSC22D2, TSPAN17, TSSK3, TUFM, TVP23C, TWF1, TXN2, UAP1, UBALD2, UBE2C, UBE2G2, UBE2J2, UBQLN1, UGP2,
UMPS, UPF3A, UQCC1, UQCC2, USE1, USP4, UTP6, UXS1, VAC14, VPS45, VPS4B, VPS54, WBP1L, WDR86, ZC3H13, ZC3HC1, ZNF169, ZNF24, ZNF506, ZNF593, ZNF629

Set: MDA-MB-468
